CTD-2313N18.5
Homo sapiens, miEAA, NPInter precursor

microRNAs (2):
- hsa-mir-24-1
- hsa-mir-6838
